Organism: Homo sapiens
Source: Harmonizome dataset CCLE Cell Line Proteomics
Set type: cell line
Association: gene-cell line associations by differential expression of genes across cell lines
Measurement: protein expression by mass spectrometry

Genes (340):
SLC26A2 PTPA TMEM219 RWDD2B RPAP1 LCMT1 DST NOCT TBC1D9B OCRL VPS16 EMC4 KLF3 MCAM ATRAID NDUFA12 DHFR2 DDX28 TUBA1C ORC6 ASS1 SAMD9 CSK TERF2 DHX57
CUL2 COBLL1 ZC3H3 ZBTB2 SUSD2 USP47 ESRP2 SIPA1 RAB9A TM9SF2 TP63 SPC25 AP5M1 RTCA CCDC167 SSBP4 DNAJB2 CEP162 STRN USP3 RC3H1 ACO2 PDHX DPH1 EIF3G
RGL2 ATP6AP2 MTMR12 LSM2 TJP3 SEC14L2 PPWD1 MACF1 XIRP1 SYT1 OXNAD1 DCAF8 MED16 GEMIN7 WDR55 PLGRKT POTEF MRM1 PSPC1 UFSP2 HSPE1 F2R SAR1A LRWD1 PXMP2
TAF1B RCE1 RRP1 ABCC1 ERMP1 ALG1 ELAC2 PCDH7 ZKSCAN4 KIF5B CLIC1 WDR4 GRAMD1C MED15 ZNF185 AQP3 CENPF SLCO4A1 GSS CLCN6 PEA15 STX10 SLC37A2 TRRAP SLC38A9
GBE1 HLCS SCRN3 SLC12A6 ARPC1A CWC22 BCR FHL3 CDC123 IL13RA1 CHD2 KRT79 ZFAND5 LRIG2 MARK3 PAFAH1B1 PPP2R5A CFAP418 TAF3 MID1 ACOT7 TPR HSPD1 WARS2 ENOX1
TARS2 ARL8B ELL FAF2 LRP11 PGM3 TRIP11 SLC5A3 FARSA VGLL4 UBR5 HNRNPA2B1 SUPT16H PDZK1 PPP4R3A P4HB THUMPD3 CENPL VKORC1 PAWR TONSL TBL1X CNOT12 CWC25 ACSL1
SSU72 SEC16A C1RL PSMA4 GRB10 EXTL3 DRG1 PRKDC GFUS H4C1 HIF1AN NUDT3 TSPAN13 MKRN1 NIT1 CDC42 MBTD1 SRPK2 TRAPPC8 RPL15 SFI1 ITGB1BP1 EXOC6 NEDD4 ZNF496
PPCDC HGF PPFIBP2 NCOA2 KRT8 ARHGAP17 FTO FILIP1L STK38 CGN ATP5MC2 GSPT2 UBE2V1 LAMA3 ENSA LIMK1 ARFGAP3 CNOT3 PSMF1 MEAF6 RSRC2 UTRN MPDU1 SELENOO BTN2A1
FYN TBCEL NDUFV1 ERO1A PDXK AMH SMG7 POLR2I VASN CPPED1 CRBN PRKCD ZBTB21 ZNF654 YLPM1 DCAF6 LRRC7 RPL9 TMOD3 QPRT NONO CORO1C ZMAT2 ACACB MPC2
PSMG1 RBM17 NME6 ENTPD6 PCK2 DCT MAZ SLC25A32 EIF2B1 CENATAC TOR1AIP2 HPDL DICER1 JMJD7 HSPBP1 EEA1 TPD52 KIFC3 SLC7A1 PYCR2 QNG1 PSMD7 BTF3L4 CYFIP2 KRT1
SCLY MTMR14 FGD1 GSDME STRBP GAPDH MKNK1 FDPS OTX2 GLMN PRORP AAAS KTN1 HSP90AA1 SACK1D MRPL30 CCDC127 TCEAL1 PPIF RUVBL1 LIAS TRAPPC6A GALNT12 CHP1 FBL
GNS PPP1R2 IK FMNL3 LONP2 SNX12 ITPKA ESAM KRT15 DDX51 C19orf47 ZFAND3 ACAT2 ARFGAP2 TOM1 INSL3 PTPRA DDX60L ANXA5 MRPL14 PRPF8 ELL2 NT5C2 ARHGAP30 TMPO
PPFIBP1 DYNLT3 RIOK1 PREPL DFFA FAU KHK DDX59 SPAG7 VPS26B LAMC1 SORBS2 TEAD2 UBQLN4 PLEC TSEN2 RAC1 DHRSX DIAPH1 AP3M2 PLAA MARK2 USP11 SELENBP1 FASTKD1
CYTH1 RPS6KA3 SH3BP1 PGAP6 ACTA2 CREB1 ANKHD1 HMOX2 GPR107 H6PD CCDC50 NAA30 BZW2 ISOC1 NAV1

Set: SKLU1_LUNG
Lung Adenocarcinoma cell line (Cancer Cell Line Encyclopedia)
Link: https://depmap.org/portal/cell_line/SKLU1_LUNG
